# ZNF525 (zinc finger protein 525)

Organism: Homo sapiens
Source: ChEA3 tissue library, pancreas
Content: genes co-expressed with the factor in samples of this tissue

Co-expressed genes (300):
ZNF813, MGA, ZNF543, RGPD8, TULP4, ZNF28, NBAS, LIN7C, BIRC6, SLF2, ZNF484, METTL25, USP37, H4C5, MPHOSPH9, ZBTB37, ZNF417, ZNF460, H4C16, ZNF805, HECTD1, ATM, ZNF451, SENP5, ELF2,
KANSL1L, ZBTB11, ZNF329, RIMBP3C, MIB1, ULK4, DYRK1A, VPS8, USP33, CCSER1, FBXW7, ZNF701, ZNF765, SYNE1, ZNF483, PTPN4, ZNF418, HERC1, CTD-2245F17.3, H4C2, FNIP1, PPEF2, ZNF844, ZZZ3, TOR1AIP2,
SETX, ZNF124, ZNF347, ANKRD36BP2, MAP3K4, PALS2, ZNF557, ZNF845, PUS7L, SLC8A1, PAFAH1B2, TMEM232, ZNF638, MCTP2, BRWD1, UBE3A, RALGAPA1, ARHGAP5, NRSN1, ZNF808, RO60, ZNF141, MAN1A2, KLHL11, CLASP2,
EVI5, THUMPD1, H2BC18, ZNF264, KIAA0513, DMXL1, NEK4, SDE2, DNAH14, ZNF766, PLCG2, ZNF426, XIAP, UBR1, AVL9, ZNF548, H4C4, PPM1K, SMG1P3, ZNF625, TRPM7, TPM3P9, ZNF493, ZNF568, ZYG11B,
RBM15, SMU1, KATNAL1, PARG, ZDBF2, CTC-360J11.7, ZBED6, ZNF91, ZNF439, ZNF407, CEP97, ZNF570, MTR, CHD9, ZNF675, ZNF549, ZNF468, ERCC6L2, ZFAND4, H2BC8, EML5, ZNF573, ATRNL1, EXOC8, POMK,
SPATA31G1, FAM166AP10, HACE1, ZNF229, PTEN, PPIP5K2, DPY19L2P2, RP11-497H16.5, RMND5A, SMG1P5, RP11-20P5.2, WHAMMP3, ZNF551, ZNF776, ZNF430, PHF3, SLC1A6, SBF1P1, CEP85L, ZNF644, TRPS1, UBR2, FAM169A, LARP1B, RBM39,
FGGY, OMA1, ZNF678, TOGARAM1, HAPSTR1, PRDM5, RELL1, R3HCC1L, CDKAL1, IBTK, NDUFB8P1, ZNF586, MYO9A, OR1I1, SLC9A7, OTULIN, ZNF788P, H1-4, CCDC7, DNAI4, ATAD2B, KRTAP10-8, ZNF491, CDC5L, RP11-308D16.2,
DENND4C, ZNF772, H2BC5, CEP192, VN1R6P, RP11-823P9.3, ZNF624, WNK3, ZNF611, TUBGCP5, AC006499.6, DUSP19, ZNF225, RP11-1280N14.3, ZNF761, RLIM, DOP1A, AFG2A, VCPIP1, ZNF587B, GDAP2, OR4K16P, TAF1D, OR5A2, ZNF736,
INPP5B, PHACTR2, FEM1A, ADGRV1, SMAD2, PTK2, ZNF441, OSBPL10, EIF4A2, ZNF268, IL6RP1, WHAMMP2, RP11-403I13.4, BPIFB5P, NAPG, ZNF717, MACROD2, BIN2P2, LNPEP, GXYLT1P3, ACSBG1, ZBTB10, VPS50, PDE4D, FLVCR1,
NEDD4, LIMD1, ZNF880, H2BC4, FER, RAPGEF6, RP11-74K11.1, UGGT2, ZNF470, DMXL2, CSPG4P11, OR4S1, MYT1L, ASB4, ZNF518B, PIKFYVE, ICE2, KIAA0586, RP11-81M19.1, ZNF626, MTO1, LINS1, PPP1R9A, STAG1, METTL6,
SACK1A, GARRE1, CCDC30, OR5I1, WDR89, DDX6, CEP44, ZNF227, RIMS2, SPICE1, KRTAP10-9, LRRC74B, TCEANC, ACAP2, GOLGA8N, MCM9, GUSBP9, IMPG2, TADA2A, ATL3, RABGAP1L, VTI1A, SGTB, ACADSB, PLB1,
ZNF80, FOCAD, OR4A1P, ST8SIA1, ARHGAP28, RP11-124L9.6, H2BC6, ST6GALNAC2P1, CTD-2554C21.2, ALMS1, GPR137C, RP5-1128N12.2, RAB21, ZFY, ZFP30, SMG1P7, AP000769.1, RP11-484L7.2, ZNF429, WDR74, CEP350, ZNF799, RGS22, ZNF101, ZSCAN29
